Organism: Caenorhabditis elegans
Source: WormEnrichr library GO Biological Process AutoRIF Predicted zscore
Set type: genes predicted for the term from their co-expression with genes already linked to it

Genes (200):
ZK470.2, wdfy-3, sma-9, Y70G10A.3, gid-2, ncr-1, lin-2, ZC190.4, zfp-1, saeg-1, rig-6, abts-3, T01E8.1, egl-4, sup-37, igeg-1, nhr-88, mef-2, pkc-1, gap-1, mdt-15, gon-2, kin-2, T13H5.1, ckr-2,
hlh-11, pitp-1, frm-1, cpna-1, egl-44, ptp-1, mrp-1, lin-59, jac-1, klp-4, unc-9, gfrl-1, camt-1, W06H8.6, daf-4, F26F12.3, sma-10, soc-2, egl-19, ifo-1, C34F6.10, ist-1, pdfr-1, bar-1, gbb-1,
nep-2, egl-10, mca-3, unc-14, pes-7, unc-43, T23F2.2, lim-9, T12A7.2, unk-1, pes-4, lin-14, unc-44, mgl-2, azin-1, rpm-1, aex-3, deb-1, unc-68, catp-7, nhx-4, kin-36, kcc-2, spv-1, unc-82,
nhr-5, F59E12.6, F32B5.7, C26D10.6, tps-1, dlk-1, unc-16, gpcp-1, F28C1.3, inx-1, cebp-1, par-1, unc-2, dip-2, pde-4, toe-4, tat-2, nhr-14, unc-49, F46G10.2, cdh-1, acs-17, mpz-1, mrp-2, nhr-45,
kin-1, ncx-2, nhr-3, acy-3, sem-4, rskn-2, mnk-1, F55H12.3, lfe-2, ampd-1, rbc-1, shn-1, wdr-62, F21D12.3, tbc-14, unc-103, slo-1, vhp-1, zoo-1, xbx-5, unc-73, pat-12, exc-7, lpr-2, pry-1,
nhr-120, F54D1.6, pde-6, unc-13, kpc-1, nep-11, tub-2, hlh-30, nkb-1, zfh-2, eps-8, hir-1, ace-2, fln-2, aakg-1, akap-1, unc-70, mlk-1, itx-1, nlg-1, tpa-1, kin-29, egl-8, let-756, dyc-1,
nhr-1, K02A6.3, lec-3, C44H9.5, K05F1.6, atgp-1, gei-1, hda-4, Y71G10AR.4, dapk-1, exc-5, F32B5.6, frm-3, Y43E12A.2, unc-36, dys-1, hif-1, nrx-1, lin-18, unc-53, frm-7, ccch-1, M02E1.1, ncs-2, vab-10,
ptp-3, unc-83, daf-5, jph-1, tom-1, drh-2, aat-5, Y43F8C.3, dnbp-1, pef-1, mig-38, tax-6, lev-10, plc-1, crim-1, srr-4, dep-1, bam-2, olrn-1, gcy-28, ceh-18, egl-15, nep-26, C14A4.12, fbxl-1

Gene list: regulation of TOR signaling (GO:0032006)
